Organism: Rattus norvegicus
Source: Gene Ontology annotations
Aspect: biological process
Evidence codes: ISO sequence orthology; ISS sequence or structural similarity

Genes annotated directly (1):
- Flcn (folliculin): acts upstream of or within, ISO | involved in, ISS

Further genes annotated to more specific terms (5):
- Wt1 (WT1 transcription factor)
- Mir125a (microRNA 125a)
- Ifng (interferon gamma)
- Bmp7 (bone morphogenetic protein 7)
- Bmp4 (bone morphogenetic protein 4)

GO term: negative regulation of cell proliferation involved in kidney development
Any process that stops, prevents or reduces the frequency, rate or extent of cell proliferation involved in kidney development.
Identifier: GO:1901723
Synonyms: down regulation of cell proliferation involved in kidney development; down-regulation of cell proliferation involved in kidney development; downregulation of cell proliferation involved in kidney development
Parent terms: is a negative regulation of cell population proliferation
Regulates: negatively regulates cell proliferation involved in kidney development
Child terms with annotated genes: negative regulation of glomerular mesangial cell proliferation (5)
